EEF1B2P5 (Homo sapiens): relations recorded in curated interaction databases

EEF1B2P5 interacts with USP48 (BioGRID) [PMID 19615732, 33903120].